Organism: Danio rerio
Source: Gene Ontology annotations
Aspect: cellular component
Evidence codes: IBA biological aspect of ancestor; ISS sequence or structural similarity

Genes annotated directly (1):
- sirt2 (sirtuin 2 (silent mating type information regulation 2, homolog) 2 (S. cerevisiae)): located in, ISS

Genes annotated directly: is active in, IBA (4):
- kcna1a (potassium voltage-gated channel subfamily A member 1a)
- kcna1b (potassium voltage-gated channel subfamily A member 1b)
- kcna2a
- kcnab2b (potassium voltage-gated channel subfamily A regulatory beta subunit 2b)

GO term: juxtaparanode region of axon
A region of an axon near a node of Ranvier that is between the paranode and internode regions.
Identifier: GO:0044224
Synonyms: juxtaparanodal region; juxtaparanode
Parent terms: is a cellular anatomical structure; part of main axon
